glutamate binding
Canis lupus familiaris, Gene Ontology annotations

Binding to glutamate, the anion of 2-aminopentanedioic acid.

Identifier: GO:0016595
Synonyms: glutamic acid binding
Parent terms: is a amino acid binding; is a carboxylic acid binding
Aspect: molecular function
Evidence codes: IEA electronic annotation; ISS sequence or structural similarity

Genes annotated directly (2):
- GRIN2B (glutamate ionotropic receptor NMDA type subunit 2B): enables, ISS
- GCLC (glutamate-cysteine ligase catalytic subunit): enables, IEA
